Disease: clear cell renal cell carcinoma (part 1 of 2)
Species: Homo sapiens
Database: Rat Genome Database disease ontology annotations
Description: A renal cell carcinoma that has material basis in cells that appear very pale or clear when examined under microscope.
Identifier: DOID:4467
Synonyms: ccRCC; clear cell carcinoma of kidney; clear cell kidney carcinoma; clear cell RCC; conventional (Clear cell) renal cell carcinoma; conventional renal cell carcinoma
Parent terms: is a renal cell carcinoma
Evidence codes: EXP inferred from experiment; HEP high-throughput expression pattern; IAGP association of genotype and phenotype; IDA direct assay; IEP expression pattern; IMP mutant phenotype

Genes annotated directly (354):
- COL4A1: IAGP from ClinVar; IAGP from ClinVar PMID:22522439; IAGP from ClinVar PMID:25741868
- PACS2 (phosphofurin acidic cluster sorting protein 2): IAGP from ClinVar PMID:25741868
- CHEK2: IAGP from ClinVar PMID:10617473
- SMARCB1: IEP PMID:29218250
- GUCY2C: IAGP from ClinVar PMID:25741868
- AKT1: IAGP from ClinVar PMID:25741868
- SP110: IAGP from ClinVar PMID:25741868
- SEMA3C: IAGP from ClinVar PMID:25741868
- DNAH6: IAGP from ClinVar PMID:25741868
- NARS2: IAGP from ClinVar PMID:25741868
- CXCL12: IEP PMID:29218250
- VPS33B: IAGP from ClinVar PMID:25741868
- PACS1: IAGP from ClinVar PMID:25741868
- GATA2: disease progression, IEP PMID:25230694
- BICC1: IAGP from ClinVar PMID:25741868
- HK1: IAGP from ClinVar; IAGP from ClinVar PMID:25741868
- SACS: IAGP from ClinVar PMID:19779133
- SPEG: IAGP from ClinVar PMID:25741868
- AP4M1: IAGP from ClinVar PMID:25741868
- CHMP1A: IAGP from ClinVar PMID:28492532
- TLR7: IAGP from ClinVar PMID:25741868
- SLC25A32: IAGP from ClinVar PMID:26933868
- UTP4: IAGP from ClinVar PMID:28492532
- BIRC3: disease progression, HEP PMID:31964418
- UCHL1: IAGP from ClinVar PMID:25741868
- TNXB: IAGP from ClinVar PMID:25741868
- AARS1: IAGP from ClinVar; IAGP from ClinVar PMID:25741868
- EP300: IEP PMID:28551630 | severity, IEP PMID:23029358
- CRISPLD2: IAGP from ClinVar PMID:25741868
- AGER (advanced glycosylation end-product specific receptor): IEP PMID:21947243
- ITGA4: IAGP from ClinVar PMID:25741868
- EIF2B3: IAGP from ClinVar PMID:25741868
- SRSF7: IEP PMID:21082031
- AIP: IAGP from ClinVar PMID:22720333
- TSLIG3C: IAGP from ClinVar PMID:28492532
- EXO1: IAGP from ClinVar PMID:28492532
- CPT1A: IAGP from ClinVar; IAGP from ClinVar PMID:17576681
- PDE10A: IAGP from ClinVar; IAGP from ClinVar PMID:25741868
- ADCY10: IAGP from ClinVar PMID:25741868
- PALB2: IAGP from ClinVar PMID:17200668
- ACVRL1: IAGP from ClinVar PMID:15879500; IAGP from ClinVar PMID:25741868
- MYC: severity, IEP PMID:21881486
- RUBCN: IAGP from ClinVar; IAGP from ClinVar PMID:25741868
- SRSF1: IAGP from ClinVar; IEP PMID:21082031
- HNF1A: IAGP from ClinVar PMID:10333057
- ALG8: IAGP from ClinVar PMID:25741868
- FANCB: IAGP from ClinVar PMID:28492532
- IGF1R: IMP PMID:19509240
- LRP2: IAGP from ClinVar; IAGP from ClinVar PMID:25741868
- HOMER2: IAGP from ClinVar PMID:25741868
- TUSC3: IAGP from ClinVar PMID:28492532
- CHD1L: IAGP from ClinVar; IAGP from ClinVar PMID:28492532
- COL6A1 (collagen type VI alpha 1 chain): IAGP from ClinVar PMID:25741868
- CRB2: IAGP from ClinVar PMID:25741868
- FKBP10: IAGP from ClinVar PMID:25741868
- ACO2 (aconitase 2): IAGP from ClinVar PMID:25741868
- SPTAN1: IAGP from ClinVar PMID:25741868
- ACKR3 (atypical chemokine receptor 3): IEP PMID:29218250
- SDHA: IAGP from ClinVar PMID:25741868
- TWNK: IAGP from ClinVar PMID:25741868
- DPYD: IAGP from ClinVar; IAGP from ClinVar PMID:10071185
- CLCN2: IAGP from ClinVar PMID:25741868
- TBX15: IAGP from ClinVar PMID:17576681
- CUBN: IAGP from ClinVar PMID:25741868
- DMD: IAGP from ClinVar PMID:18583217
- LRP5: IAGP from ClinVar PMID:15024691
- CACNA2D1: IAGP from ClinVar PMID:25741868
- FTO: IEP PMID:32817424 | disease progression, IEP PMID:30648791 | treatment, IMP PMID:32817424
- PHKG2: IAGP from ClinVar; IAGP from ClinVar PMID:28492532
- CC2D1A: IAGP from ClinVar; IAGP from ClinVar PMID:25741868
- ZFYVE26: IAGP from ClinVar PMID:25741868
- FBN2: IAGP from ClinVar; IAGP from ClinVar PMID:25741868
- ANXA11: IAGP from ClinVar PMID:25741868
- ABCA1: IAGP from ClinVar; IAGP from ClinVar PMID:15935359
- EFL1: IAGP from ClinVar PMID:25741868
- NPRL3: IAGP from ClinVar PMID:25741868
- FANCA (FA complementation group A): IAGP from ClinVar PMID:15643609
- PML: IEP PMID:25293974
- CC2D2A: IAGP from ClinVar PMID:17576681; IAGP from ClinVar PMID:18950740
- NOTCH3: IAGP from ClinVar; IAGP from ClinVar PMID:20038773; IAGP from ClinVar PMID:25741868
- BIRC6: ameliorates, HEP PMID:31964418
- PAK6 (p21 (RAC1) activated kinase 6): disease progression, IDA PMID:24715215
- NOTCH2: IAGP from ClinVar; IAGP from ClinVar PMID:25741868
- CCDC50: IAGP from ClinVar PMID:25741868
- ATM: IAGP from ClinVar PMID:11849780
- CACNA1S: IAGP from ClinVar PMID:25741868
- WHRN: IAGP from ClinVar PMID:24033266
- SETD2: IAGP from ClinVar; IAGP PMID:26864202 | severity, IAGP PMID:26891804
- AP5Z1: IAGP from ClinVar PMID:25741868
- MYO16 (myosin XVI): IAGP from ClinVar PMID:25741868
- CAPN3: IAGP from ClinVar PMID:25741868
- COL4A6: IAGP from ClinVar PMID:25741868
- FLNA: IAGP from ClinVar PMID:17576681
- PTPN11: IAGP from ClinVar PMID:25741868
- ELAC2 (elaC ribonuclease Z 2): IAGP from ClinVar PMID:28492532
- PIK3CD (phosphatidylinositol-4,5-bisphosphate 3-kinase catalytic subunit delta): IAGP from ClinVar PMID:25741868
- TP53: IEP PMID:28551630
- SYNE1 (spectrin repeat containing nuclear envelope protein 1): IAGP from ClinVar; IAGP from ClinVar PMID:25401298; IAGP from ClinVar PMID:28492532
- COG6 (component of oligomeric golgi complex 6): IAGP from ClinVar; IAGP from ClinVar PMID:28492532
- DNAAF1 (dynein axonemal assembly factor 1): IAGP from ClinVar PMID:16199547
- TBC1D8B: IAGP from ClinVar PMID:25741868
- CEP104: IAGP from ClinVar; IAGP from ClinVar PMID:25741868
- SH3TC2: IAGP from ClinVar PMID:25741868
- ABCD4: IAGP from ClinVar PMID:25741868
- BAX: IEP PMID:28551630
- PC: IAGP from ClinVar PMID:23973720
- BMPER: IAGP from ClinVar PMID:28492532
- CXCR4 (C-X-C motif chemokine receptor 4): IEP PMID:29218250
- BCL11A: IAGP from ClinVar; IAGP from ClinVar PMID:25741868
- TP53BP2: IAGP from ClinVar; IAGP from ClinVar PMID:28492532
- APRT: IAGP from ClinVar PMID:25741868
- PREPL: IAGP from ClinVar PMID:25741868
- CYP27A1: IAGP from ClinVar PMID:28492532
- B3GAT3: IAGP from ClinVar PMID:25741868
- ACOT9: IAGP from ClinVar PMID:25741868
- EGLN3: IAGP from ClinVar PMID:25741868 | disease progression, IEP PMID:23788753
- LACC1: IAGP from ClinVar PMID:25741868
- CASP10: IAGP from ClinVar PMID:25741868
- COL11A2: IAGP from ClinVar PMID:24033266
- HIBCH: IAGP from ClinVar PMID:25741868
- LRP10 (LDL receptor related protein 10): IAGP from ClinVar; IAGP from ClinVar PMID:25741868
- MAGT1: IAGP from ClinVar PMID:25741868
- ERCC6: IAGP from ClinVar PMID:19894250
- MYH7B: IAGP from ClinVar PMID:28492532
- PDGFB: disease progression, IDA PMID:23879920; IEP PMID:25766258
- PUM1: IAGP from ClinVar PMID:25741868
- IRF2BP2: IAGP from ClinVar PMID:25741868
- BRAT1: IAGP from ClinVar PMID:28492532
- SYNPO: IAGP from ClinVar PMID:28492532
- GLIS2: IAGP from ClinVar; IAGP from ClinVar PMID:25741868
- RNASEH1: IAGP from ClinVar PMID:25741868
- DCTN1: IAGP from ClinVar; IAGP from ClinVar PMID:19506225
- SLC34A3 (solute carrier family 34 member 3): IAGP from ClinVar; IAGP from ClinVar PMID:16849419
- DDR1: IAGP from ClinVar; IEP PMID:31018949 | severity, IEP PMID:27020590
- ANKRD11: IAGP from ClinVar PMID:25741868
- TRNT1: IAGP from ClinVar; IAGP from ClinVar PMID:25741868; IAGP from ClinVar PMID:28492532
- CEP63: IAGP from ClinVar; IAGP from ClinVar PMID:18414213
- MIR210: IEP PMID:23449350
- POLR3A: IAGP from ClinVar; IAGP from ClinVar PMID:25741868
- ACTN4 (actinin alpha 4): IAGP from ClinVar; IAGP from ClinVar PMID:25741868
- VPS13B: IAGP from ClinVar PMID:19006247
- FLT4: EXP from CTD PMID:25239121
- DNMT1: EXP from CTD PMID:27292127; IAGP from ClinVar PMID:25741868
- ITGA7: IAGP from ClinVar; IAGP from ClinVar PMID:24033266
- PIGO: IAGP from ClinVar PMID:28492532
- SPINK1: IAGP from ClinVar PMID:10691414
- ABCB6 (ATP binding cassette subfamily B member 6 (LAN blood group)): IAGP from ClinVar; IAGP from ClinVar PMID:25741868
- VHL: IAGP from ClinVar; IAGP from ClinVar PMID:10567493
- QARS1: IAGP from ClinVar PMID:28492532
- CACNA1F: IAGP from ClinVar PMID:11281458
- COL4A2: IAGP from ClinVar PMID:22209247; IAGP from ClinVar PMID:25741868
- TMEM67 (transmembrane protein 67): IAGP from ClinVar; IAGP from ClinVar PMID:17160906
- PIGG: IAGP from ClinVar PMID:17576681; IAGP from ClinVar PMID:25741868
- P3H1: IAGP from ClinVar PMID:25741868
- SLCO5A1: IAGP from ClinVar PMID:28492532
- SLC25A46: IAGP from ClinVar PMID:25741868
- HACE1 (HECT domain and ankyrin repeat containing E3 ubiquitin protein ligase 1): IAGP from ClinVar; IAGP from ClinVar PMID:25741868
- PNPLA2: IAGP from ClinVar PMID:25741868
- MYH3: IAGP from ClinVar PMID:25741868
- HLCS: IAGP from ClinVar PMID:28492532
- COL6A3: IAGP from ClinVar PMID:15689448; IAGP from ClinVar PMID:24033266
- OSBPL2: IAGP from ClinVar PMID:24033266
- GCKR: IAGP from ClinVar PMID:28492532
- TJP2 (tight junction protein 2): IAGP from ClinVar PMID:24752540
- SCNN1A: IAGP from ClinVar PMID:10523338
- RAB27A: IAGP from ClinVar PMID:25741868
- FAT1: IAGP from ClinVar PMID:25741868
- RERE: IAGP from ClinVar PMID:28492532
- ATP5MC2: IEP PMID:28672194
- ADK: IAGP from ClinVar PMID:28492532
- ISCU: disease progression, IEP PMID:23449350
- PIGN: IAGP from ClinVar PMID:25741868
- MAP3K8: ameliorates, IMP PMID:23982215 | disease progression, IEP PMID:23982215
- UBR4 (ubiquitin protein ligase E3 component n-recognin 4): IAGP from ClinVar; IAGP from ClinVar PMID:25741868
- THADA: IAGP from ClinVar; IAGP from ClinVar PMID:25741868
- CRYZ: IAGP from ClinVar PMID:25741868
- NPHP1: IAGP from ClinVar; IAGP from ClinVar PMID:25741868
- ENG: severity, IEP PMID:16536758; IEP PMID:22204709
- CEP290: IAGP from ClinVar PMID:25741868
- PKHD1: IAGP from ClinVar PMID:12874454
- PAK4: IAGP from ClinVar | disease progression, IEP PMID:25744653
- FREM1: IAGP from ClinVar; IAGP from ClinVar PMID:25741868
- FDXR (ferredoxin reductase): IAGP from ClinVar PMID:25741868
- ANKK1: IAGP from ClinVar PMID:25741868
- SLC6A8: IAGP from ClinVar PMID:15154114
- CXCR1: disease progression, IEP PMID:30883740
- ALS2: IAGP from ClinVar PMID:17576681
- PDGFRB: IAGP from ClinVar; IAGP from ClinVar PMID:28492532
- RAD51 (RAD51 recombinase): IAGP from ClinVar PMID:25741868
- CPLANE1: IAGP from ClinVar PMID:25741868
- SYNJ1: IAGP from ClinVar PMID:25741868
- MFN2: IAGP from ClinVar PMID:16043786
- CDK20 (cyclin dependent kinase 20): IAGP from ClinVar; IAGP from ClinVar PMID:25741868
- VAV1: IAGP from ClinVar PMID:25741868
- FANCM: IAGP from ClinVar PMID:25741868
- POR: IAGP from ClinVar PMID:28492532
- LMF1: IAGP from ClinVar PMID:25741868
- CBLIF: IAGP from ClinVar PMID:25741868
- PTPN13: IAGP from ClinVar; IAGP from ClinVar PMID:25741868
- MORC2: IAGP from ClinVar PMID:25741868
- ITPR1: IAGP from ClinVar PMID:25741868
- DRC4: IAGP from ClinVar PMID:16199547; IAGP from ClinVar PMID:28492532
- SCARB1: IAGP from ClinVar PMID:25741868
- PPBP: ameliorates, IMP PMID:24335961 | disease progression, IEP PMID:24335961
- TTN: IAGP from ClinVar PMID:20890277; IAGP from ClinVar PMID:23861362
- PTPRS: IAGP from ClinVar; IAGP from ClinVar PMID:25741868
- HIRA (histone cell cycle regulator): IAGP from ClinVar PMID:25741868
- DNMT3A: EXP from CTD PMID:27292127
- HPD: IAGP from ClinVar PMID:25741868
- ABCA7: IAGP from ClinVar; IAGP from ClinVar PMID:25741868
- DNAH11: IAGP from ClinVar PMID:24033266
- MARS1: IAGP from ClinVar PMID:25741868
- DNAH9: IAGP from ClinVar PMID:25741868
- ITGA3: IAGP from ClinVar PMID:25741868
- TBXAS1: IAGP from ClinVar PMID:25741868
- DCHS1 (dachsous cadherin-related 1): IAGP from ClinVar PMID:25741868; IAGP from ClinVar PMID:28492532
- RYR2: IAGP from ClinVar PMID:24033266
- RAB3GAP1 (RAB3 GTPase activating protein catalytic subunit 1): IAGP from ClinVar; IAGP from ClinVar PMID:25741868
- CLCNKB: IAGP from ClinVar PMID:25741868
- ATRN: IAGP from ClinVar PMID:25741868
- DGAT1: IAGP from ClinVar PMID:23114594
- ATP5PO: IEP PMID:28672194
- ELMOD3: IAGP from ClinVar PMID:25741868
- VWF: IAGP from ClinVar; IAGP from ClinVar PMID:17190853
- COPB2: IAGP from ClinVar; IAGP from ClinVar PMID:28492532
- ENPP1 (ectonucleotide pyrophosphatase/phosphodiesterase 1): IAGP from ClinVar PMID:28492532
- HAL: IAGP from ClinVar PMID:28492532
- PLAA: IAGP from ClinVar PMID:28492532
- SRSF2: IEP PMID:21082031
- KCND3: IAGP from ClinVar PMID:11310586
- EIF2B2 (eukaryotic translation initiation factor 2B subunit beta): IAGP from ClinVar PMID:11704758
- WRN: IAGP from ClinVar PMID:28492532
- MAP3K6 (mitogen-activated protein kinase kinase kinase 6): IAGP from ClinVar PMID:25741868
- RASGRP2: IAGP from ClinVar PMID:19064721
- DMXL2 (Dmx like 2): IAGP from ClinVar PMID:25741868
- KAT8: IEP PMID:23394073
- IL1RN: IAGP from ClinVar PMID:25741868
- PLCB1: IAGP from ClinVar PMID:25741868
- MKI67: IAGP from ClinVar; IAGP from ClinVar PMID:25741868
- GYG1: IAGP from ClinVar PMID:17576681
- MAP4: IAGP from ClinVar; IAGP from ClinVar PMID:25741868
- TALDO1: IAGP from ClinVar PMID:25741868
- SPG11: IAGP from ClinVar PMID:19466474
- DNAH5: IAGP from ClinVar PMID:24033266
- NDUFV3: IAGP from ClinVar; IAGP from ClinVar PMID:24033266
- COL9A3: IAGP from ClinVar PMID:28492532
- GJB2: IAGP from ClinVar PMID:12792423
- SUCO: IAGP from ClinVar PMID:28492532
- PDE3A: IAGP from ClinVar PMID:28492532
- CHCHD10: IAGP from ClinVar PMID:28492532
- VPS33A: IAGP from ClinVar PMID:25741868
- ADAMTS9: IAGP from ClinVar PMID:28492532
- CARS2: IAGP from ClinVar PMID:25741868
- F2: IEP PMID:22065054
- DARS2: IAGP from ClinVar PMID:25741868
- SRSF6: IEP PMID:21082031
- ADAMTS10 (ADAM metallopeptidase with thrombospondin type 1 motif 10): IAGP from ClinVar PMID:25741868
- ATP5PB: IEP PMID:28672194
- TRPV4: IAGP from ClinVar; IAGP from ClinVar PMID:25741868
- NT5C3A: IAGP from ClinVar PMID:25741868
- BAP1: IAGP from ClinVar; IAGP from ClinVar PMID:25741868
- SORD: IAGP from ClinVar PMID:25741868
- GATA1: disease progression, IEP PMID:25230694
- CD36: IAGP from ClinVar; IAGP from ClinVar PMID:25741868
- SRSF4: IEP PMID:21082031
- TNS2: IAGP from ClinVar PMID:28492532
- CSDE1: IAGP from ClinVar PMID:28492532
- FAT2: IAGP from ClinVar PMID:28492532
- MTR (5-methyltetrahydrofolate-homocysteine methyltransferase): IAGP from ClinVar PMID:28492532
- NF1: IAGP from ClinVar PMID:25741868
- RIGI: IAGP from ClinVar PMID:25741868
- CENPF (centromere protein F): IAGP from ClinVar PMID:25741868
- AP3B1: IAGP from ClinVar PMID:25741868
- GNAL: IAGP from ClinVar PMID:25741868
- TAF13: IAGP from ClinVar PMID:25741868
- GPD1: IAGP from ClinVar PMID:28492532
- MMP12: IEP PMID:11576837
- XIAP: ameliorates, HEP PMID:31964418
- C2CD3: IAGP from ClinVar PMID:25741868
- NDUFS4: IAGP from ClinVar PMID:28492532
- PYROXD1: IAGP from ClinVar PMID:28492532
- GPT2: IAGP from ClinVar; IAGP from ClinVar PMID:25741868
- NDUFA9: IAGP from ClinVar PMID:28492532
- ETFB: IAGP from ClinVar; IAGP from ClinVar PMID:28492532
- GSTP1: IAGP PMID:10383153
- SEC24D: IAGP from ClinVar; IAGP from ClinVar PMID:25741868
- SPINK5: IAGP from ClinVar PMID:11511292
- TPI1: IAGP from ClinVar PMID:25741868
- AARS2: IAGP from ClinVar; IAGP from ClinVar PMID:25741868
- LIG1: IAGP from ClinVar PMID:24033266; IAGP from ClinVar PMID:25741868
- COL6A2: IAGP from ClinVar PMID:12840783; IAGP from ClinVar PMID:15689448
- MED23: IAGP from ClinVar; IAGP from ClinVar PMID:25741868
- TOR1AIP1: IAGP from ClinVar PMID:25741868
- NIN: IAGP from ClinVar; IAGP from ClinVar PMID:17576681
- ARID1B: IAGP from ClinVar PMID:18414213; IAGP from ClinVar PMID:25741868
- OGDH: IAGP from ClinVar; IAGP from ClinVar PMID:28492532
- CPT2: IAGP from ClinVar PMID:10090476
- CDHR1: IAGP from ClinVar PMID:25741868
- LPL: IAGP from ClinVar PMID:28492532
- ALMS1: IAGP from ClinVar; IAGP from ClinVar PMID:24400638
- C3: IAGP from ClinVar PMID:25741868
- PAPSS2: IAGP from ClinVar PMID:28492532
- SPG7 (SPG7 matrix AAA peptidase subunit, paraplegin): IAGP from ClinVar PMID:16534102
- DNAH1: IAGP from ClinVar; IAGP from ClinVar PMID:25741868
- RBFOX1: IAGP from ClinVar PMID:25741868
- PTPRO: IAGP from ClinVar PMID:25741868
- TAF1: IAGP from ClinVar PMID:25741868
- ACO1 (aconitase 1): IAGP from ClinVar; IAGP from ClinVar PMID:25741868
- LAMA5: IAGP from ClinVar PMID:25741868
- WNK1: IAGP from ClinVar PMID:25741868
- PPIB: IAGP from ClinVar PMID:25741868
- LAMC1: IAGP from ClinVar; IAGP from ClinVar PMID:25741868
- LAMB2: IAGP from ClinVar; IAGP from ClinVar PMID:20556798; IAGP from ClinVar PMID:25741868
